# GOMF_PROTEIN_CARBOXYL_O_METHYLTRANSFERASE_ACTIVITY

Organism: Homo sapiens
Source: MSigDB 2026.2.Hs, GO molecular function

protein carboxyl O-methyltransferase activity

Members (6):
- LCMT1 (leucine carboxyl methyltransferase 1)
- PCMT1 (protein-L-isoaspartate (D-aspartate) O-methyltransferase)
- PCMTD1 (protein-L-isoaspartate (D-aspartate) O-methyltransferase domain containing 1)
- ICMT (isoprenylcysteine carboxyl methyltransferase)
- DCPH1 (damage control phosphatase 1)
- PCMTD2 (protein-L-isoaspartate (D-aspartate) O-methyltransferase domain containing 2)

Exact source: GO:0051998
